ZNF496 (zinc finger protein 496)
Homo sapiens, ChEA3 tissue library, adipose

Content: genes co-expressed with the factor in samples of this tissue

Co-expressed genes (300):
H6PD DOCK1 SMCR8 RNF216 PI4KA CCDC149 CABIN1 MYO19 CEP164 SAMD4B ZNF516 WDR27 DPF2 IFT140 FAM168A POLE FAM193A KDM2B ZNF783 ZCCHC14 GLG1 IGF1R GLI3 ZNF142 PRDM15
SEC16A ASXL1 MAML1 NFATC4 SNX33 PKD1P6 KLC1 MAVS ZNF618 MED13L USP36 DLG5 ZHX3 HERC2 TTC7A KATNIP PCNT NUMA1 MTHFR PRRC2B XPC TRIM4 SYNGAP1 ORAI2 RIPOR3
TRRAP LTB4R2 BNC2 SCART1 TNRC18 PKD1P1 ZFYVE26 PCDHGB7 TRIM65 GCN1 RBFOX2 KLHL36 CDC42BPB RP11-958N24.1 AGAP1 SARM1 FOXK1 ZNFX1 UVSSA CACNA1C EHMT2 DUSP18 FLNB DIDO1 UBR4
ZNF587 HECTD4 SETDB1 ZNF526 SNX29 CCDC57 PDGFRB TFAP4 SUPT5H OSBPL5 ZSCAN25 KREMEN1 GRB10 CLEC16A YEATS2 NPHP4 JOSD1 ABR SMG6 STAT2 ASAP3 ZNF623 TLN1 HDLBP SPECC1L
ZNF500 DHX8 PCDHGA9 TCF20 LIG3 RNF216P1 MEF2D NF1 MCM3AP MYO9B DNHD1 ANKLE2 CCDC40 SZT2 PROSER3 HDAC7 RNF213 GPR161 FCHSD1 POLR2A EHMT1 GON4L KANSL3 PCDHGA6 CREBBP
HUWE1 CAD EP300 ST3GAL2 KIAA0753 CCDC85C GEMIN4 TEP1 ZNF609 MAST2 CLIP2 HCFC1 EVC MICAL3 SIN3A POGK TRPV1 SH3PXD2B WDR81 DPH1 SIMC1 WASH5P ANKS3 KANSL1 MRTFA
SETD5 PLEKHM1P1 SNED1 MAP3K14 MTCL2 ADAM33 ATXN1 PLEKHM1 USP42 RAB11FIP3 C1RL AEBP1 GOLGA3 WDR55 WDFY2 LRP1 PCDHGA5 BAZ2A TRIO AKNA IGF2R MED12 DENND2B PRSS53 PLEKHA5
DRC3 CHD3 NCBP3 ZBTB39 TMEM63A PHF2 TBC1D2B MPP3 TUBGCP6 PTPN14 CAPS DYNC1H1 ELF4 BTBD7 CNOT12 TUT4 ZNF621 ZC3HAV1L ANKRD27 TRIM11 UBN1 ATP8B2 NAV2 HDAC5 ZBTB38
SEC14L5 VMAC PXYLP1 MLXIP GJC1 PRPF8 CDAN1 BBS1 UBAP1L TXLNA ACIN1 TCF25 TEX10 CLASP1 PPFIBP1 EPN2 FAT4 ZNF264 MAU2 TRAPPC9 RTL10 CDK13 KDM2A ARHGEF10 NRDE2
CCDC97 INPP5B PEAK1 STAG3 FBXW12 S1PR2 NPIPA1 TSHZ3 MMS19 FAM20A DCTN1 AHNAK2 EVC2 TP53BP1 HTT SNRNP200 TMOD2 ANKS6 SMARCC2 GAK BRD2 EPG5 ARHGEF11 ERN1 CEP295NL
DIP2A DST LARP1 C1QTNF6 EFHC1 CRAMP1 KCNJ14 EHBP1L1 KIRREL1 ANKRD11 ADGRA2 NFRKB TTC28 MECP2 KIDINS220 TCP11L1 VPS13D AC063976.7 KMT2D MTR CDHR5 VPS13B CSTPP1 OSBPL3 ZNF532
PLEC PHRF1 CBFA2T2 ZZEF1 MPRIP BAIAP2L1 ECE1 C1R DENND1A SRC ATP11A CHP2 BCAS4 MYOF BRPF3 POLR3A GLIS3 RP11-1212A22.1 RPS6KA2 CCDC142 COLEC12 CYFIP1 GTF3C1 EP400 CPT1A
